Organism: Homo sapiens
Source: Enrichr library HuBMAP ASCT plus B augmented w RNAseq Coexpression
Set type: marker genes of a cell type
Resource: https://hubmapconsortium.github.io/ccf-asct-reporter/

Genes (99):
GRAP2, S100A12, CEACAM4, HBA1, RASGRP4, ALAS2, ADGRG3, HBM, MNDA, DPEP2, LILRA2, PGLYRP1, HK3, HBG1, TSPAN32, LYL1, TYROBP, LRRC25, CXCR1, SLC4A1, CSF3R, FCGR3B, APOBEC3A, DEFA4, TRIM58,
GYPB, FPR1, FBXO7, SIGLEC5, TRIM10, HBD, DEFA3, SPTA1, TREML1, FPR2, RHAG, SLC11A1, P2RY13, HBB, RNASE2, SPI1, CLEC12A, EPB42, LGALS12, PHOSPHO1, GYPA, CLEC1B, FCGR3A, CLC, P2RX1,
TUBB1, CAMP, CA1, GFI1B, TAL1, SLC25A37, LILRA1, GP9, GATA1, PADI4, CXCR2P1, DEFA1B, ADGRE3, IL18RAP, CR1L, OR2W3, SLFN14, FCN1, C11orf21, CMTM2, FAM178B, CFP, HEMGN, KLF1, CXCR2,
CR1, IFIT1B, HBG2, PPBP, PROK2, HBQ1, MYL4, NFE2, HBZ, PF4, HBA2, CEACAM3, LY6G6F, BLVRB, ITGA2B, FCGR2A, DEFA1, LILRA5, MS4A3, RGS18, AHSP, MCEMP1, RETN, PRAM1

Gene list: Erythroid (id:190)
